# CCR3 chemokine receptor binding

Organism: Macaca mulatta
Source: Gene Ontology annotations
Aspect: molecular function
Evidence codes: IEA electronic annotation

Binding to a CCR3 chemokine receptor.

Genes annotated directly: enables, IEA (4):
CCL11, CCL26, CCL27, NARS1

Identifier: GO:0031728
Synonyms: eosinophil eotaxin receptor binding
Parent terms: is a CCR chemokine receptor binding
